Organism: Aspergillus nidulans FGSC A4
Source: Gene Ontology annotations
Aspect: biological process
Evidence codes: IEA electronic annotation

Genes annotated directly (1):
- MAT1 (protein MAT1): involved in, IEA

Further genes annotated to more specific terms (3):
ANIA_01237, ANIA_03619, aof2

GO term: mating type determination
Any process that establishes and transmits the specification of mating type upon an individual. Mating types are the equivalent in microorganisms of the sexes in higher organisms.
Identifier: GO:0007531
Parent terms: is a sex determination
Child terms with annotated genes: regulation of mating-type specific transcription, DNA-templated (1); mating type switching (3)
